Organism: Rattus norvegicus
Source: Rat Genome Database disease ontology annotations
Evidence codes: ISO sequence orthology

Genes annotated directly (1):
- Sall4 (spalt-like transcription factor 4): ISO from CTD; ISO from OMIM; ISO from ClinVar PMID:25741868

Disease: IVIC syndrome
A syndrome characterized by radial ray defect of variable severity, mixed congenital hearing loss, mild thrombocytopenia, and external ophthalmoplegia that has material basis in heterozygous mutation in the SALL4 gene on chromosome 20q13.2.
Identifier: DOID:0111381
Synonyms: Instituto Venezolano de Investigaciones Cientificas syndrome; oculo-oto-radial syndrome; oculootoradial syndrome; OORS; radial ray defects, hearing impairment, external ophthalmoplegia, and thrombocytopenia
Parent terms: is a autosomal dominant disease; is a imperforate anus; is a thrombocytopenia; is a syndrome; is a ophthalmoplegia; is a Congenital Hand Deformities; is a Bilateral Hearing Loss
